# TG(18:1(11Z)/22:5(7Z,10Z,13Z,16Z,19Z)/20:1(11Z))

Organism: Homo sapiens
Source: Harmonizome dataset HMDB Metabolites of Enzymes
Set type: metabolite
Association: protein-metabolite associations by manual literature curation
Measurement: association by literature curation

Genes (34):
- MOGAT3 (monoacylglycerol O-acyltransferase 3)
- LIPF (lipase F, gastric type)
- PNPLA3 (patatin like domain 3, 1-acylglycerol-3-phosphate O-acyltransferase)
- APOE (apolipoprotein E)
- PNPLA4 (patatin like domain 4, phospholipase and triacylglycerol lipase)
- PNLIPRP1 (pancreatic lipase related protein 1)
- APOA4 (apolipoprotein A4)
- LPL (lipoprotein lipase)
- APOC3 (apolipoprotein C3)
- CPT2 (carnitine palmitoyltransferase 2)
- PNLIPRP2 (pancreatic lipase related protein 2 (gene/pseudogene))
- CPT1B (carnitine palmitoyltransferase 1B)
- MOGAT1 (monoacylglycerol O-acyltransferase 1)
- LIPE (lipase E, hormone sensitive type)
- CEL (carboxyl ester lipase)
- PNLIP (pancreatic lipase)
- MTTP (microsomal triglyceride transfer protein)
- PLB1 (phospholipase B1)
- CETP (cholesteryl ester transfer protein)
- APOB (apolipoprotein B)
- CES1 (carboxylesterase 1)
- DGAT2 (diacylglycerol O-acyltransferase 2)
- APOA5 (apolipoprotein A5)
- SLC27A1 (solute carrier family 27 member 1)
- LIPC (lipase C, hepatic type)
- APOA1 (apolipoprotein A1)
- CPT1A (carnitine palmitoyltransferase 1A)
- MGLL (monoglyceride lipase)
- LIPG (lipase G, endothelial type)
- LIPA (lipase A, lysosomal acid type)
- MOGAT2 (monoacylglycerol O-acyltransferase 2)
- P4HB (prolyl 4-hydroxylase subunit beta)
- DGAT1 (diacylglycerol O-acyltransferase 1)
- CD36 (CD36 molecule (CD36 blood group))

Link: http://www.hmdb.ca/metabolites/HMDB49641
